Disease: epidermolysis bullosa
Species: Homo sapiens
Database: GenCC gene-disease validity submissions
Identifier: MONDO:0006541

Genes (2):
- KRT14 (keratin 14): strong (autosomal dominant, PanelApp Australia) PMID:16960809 PMID:18049449; strong (autosomal recessive, PanelApp Australia) PMID:16960809 PMID:18049449
- KRT5 (keratin 5): strong (autosomal dominant, PanelApp Australia); strong (autosomal recessive, PanelApp Australia)
